Set: G-protein alpha subunit, group I
Species: Homo sapiens
Database: Harmonizome dataset InterPro Predicted Protein Domain Annotations
Link: https://www.ebi.ac.uk/interpro/entry/IPR001408
Set type: protein domain
Association: protein-protein domain associations by sequence similarity to domain signatures
Measurement: association by computational motif search

Genes (8):
GNAT1, GNAZ, GNAO1, GNAT2, GNAI1, GNAT3, GNAI2, GNAI3
